Organism: Homo sapiens
Source: miEAA, NPInter precursor

microRNAs (2):
- hsa-mir-148a
- hsa-mir-148b

microRNA set: PSMD13
